# decreased protein palmitoylation

Organism: Schizosaccharomyces pombe
Source: PomBase single-locus phenotype annotations

A cellular process phenotype in which the palmitoylation of one or more specific proteins, or of specific protein sites, occurs to a lower extent than normal.

Genes whose perturbation gives this phenotype (1):
- akr1 (palmitoyltransferase Akr1): akr1delta (deletion, Other) PMID:36650056

Further genes annotated to more specific terms (1):
- erf2 (palmitoyltransferase Erf2)

Identifier: FYPO:0002505
Synonyms: reduced protein palmitoylation
Parent terms: is a decreased protein modification; is a abnormal protein palmitoylation
Child terms with annotated genes: decreased protein palmitoylation during meiosis (1)
